Organism: Xenopus tropicalis
Source: Alliance of Genome Resources disease annotations
Evidence codes: IEA electronic annotation

Associated genes (1):
- glb1 (galactosidase beta 1): implicated via orthology, IEA based on GLB1 (Hsa)

Disease: GM1 gangliosidosis type 3
A GM1 gangliosidosis that is characterized by neurodegeneration and mild skeletal changes and with age at onset ranges from 3 to 30 years.
Identifier: DOID:0080489
Synonyms: adult GM1 gangliosidosis; adult-onset GM1 gangliosidosis; Gangliosidosis, Generalized GM1, Adult Type; Gangliosidosis, Generalized GM1, Chronic Type; Gangliosidosis, Generalized GM1, Type 3; Gangliosidosis, Generalized GM1, Type III
Parent terms: is a GM1 gangliosidosis
